# DNA-templated transcription

Organism: Schizosaccharomyces pombe
Source: Gene Ontology annotations
Aspect: biological process
Evidence codes: IEA electronic annotation

The synthesis of an RNA transcript from a DNA template.

Genes annotated directly: involved in, IEA (60):
- hip1 (histone chaperone Hip1)
- rpc10 (DNA-directed RNA polymerase subunit Rpc10)
- prt1 (transcription factor)
- SPOM_SPAC1327.01C (transcription factor)
- ntu1 (regulatory protein ntu1)
- rpc2 (DNA-directed RNA polymerase III core subunit Rpc2)
- thi5 (DNA-binding transcription factor Thi5)
- SPOM_SPCC777.02 (transcription factor)
- slm9 (histone H3.3-H4 chaperone, HIR complex WD repeat subunit Hip2)
- SPOM_SPCC757.04 (transcription factor)
- SPOM_SPCC320.03 (transcription factor)
- SPOM_SPAC25B8.11 (transcription factor)
- rpc37 (DNA-directed RNA polymerase III complex subunit Rpc37)
- thi1 (DNA-binding transcription factor Thi1)
- rpc11 (DNA-directed RNA polymerase III core subunit Rpc11)
- klf1 (DNA-binding transcription factor, zf-fungal binuclear cluster type Klf1)
- SPOM_SPCC417.09C (transcription factor)
- rpb6 (DNA-directed RNA polymerase subunit Rpb6)
- nuc1 (DNA-directed RNA polymerase I core subunit Nuc1)
- rpb11 (DNA-directed RNA polymerase II core subunit Rpb11)
- rpb10 (DNA-directed RNA polymerase subunit Rpb10)
- rpc82 (DNA-directed RNA polymerase III complex subunit Rpc82)
- rpa12 (DNA-directed RNA polymerase I core subunit Rpa12)
- rpa2 (DNA-directed RNA polymerase I core subunit Rpa2)
- rpc1 (DNA-directed RNA polymerase III complex large subunit Rpc1)
- bye1 (transcription elongation regulator)
- grt1 (transcription factor Grt1)
- rpb3 (DNA-directed RNA polymerase II core subunit Rpb3)
- tfs1 (transcription elongation factor Tfs1)
- rpb2 (DNA-directed RNA polymerase II subunit Rpb2)
- rpa49 (DNA-directed RNA polymerase I complex subunit Rpa49)
- mca1 (transcription factor)
- SPOM_SPAC3C7.04 (transcription factor)
- rpo41 (RNA polymerase Rpo41)
- toe3 (transcription factor)
- SPOM_SPBC1773.16C (transcription factor)
- dal81 (transcription factor)
- SPOM_SPBC530.11C (transcription factor)
- rpc19 (DNA-directed RNA polymerase I and III subunit Rpc19)
- rpb7 (DNA-directed RNA polymerase II subunit Rpb7)
- ino80 (chromatin-remodeling ATPase Ino80)
- SPOM_SPAC1F7.11C (transcription factor)
- rpc25 (DNA-directed RNA polymerase III subunit Rpc25)
- rpc40 (DNA-directed RNA polymerase I and III subunit Rpc40)
- cha4 (transcription factor Cha4)
- SPOM_SPAC11D3.11C (Zn(II)2Cys6 transcription factor domain-containing protein)
- mcs2 (transcription factor TFIIH complex cyclin Mcs2)
- tfb1 (transcription factor TFIIH complex subunit Tfb1)
- toe2 (protein toe2)
- zas1 (transcription regulator Zas1)
- SPOM_SPBC1773.12 (transcription factor)
- ntu2 (membrane-tethered transcription factor)
- rpb1 (DNA-directed RNA polymerase II subunit Rpb1)
- ssl1 (transcription factor TFIIH complex subunit Ssl1)
- rpb5 (DNA-directed RNA polymerase subunit Rpb5)
- rpa43 (DNA-directed RNA polymerase I subunit Rpa43)
- SPOM_SPAC11D3.17 (DNA-binding transcription factor, zf-fungal binuclear cluster type)
- toe4 (transcription factor)
- rpb8 (DNA-directed RNA polymerase subunit Rpb8)
- rpb9 (DNA-directed RNA polymerase II core subunit Rpb9)

Further genes annotated to more specific terms (206):
abo1, abo2, acr1, act1, ada2, alp13, alp5, arp42, arp5, arp6, arp8, arp9, asf1, ash2, bdf1, bdp1, brf1, brl1, brl2, bur6, cdc10, cdc73, cdk9, cft1, cft2,
clr6, cmb1, cph1, cph2, ctf1, cti6, dbl8, dcr1, dep1, dis2, dis3, eaf1, ebp1, elc1, ell1, eta2, fft3, fib1, gcn5, hap2, hfi1, hip3, hmo1, hrp1, hrp3,
iec1, iec3, iec5, ies2, ies4, ies6, ker1, laf1, laf2, leo1, mcs6, med14, med8, mot1, msc1, mtf1, mug165, nap1, ncb2, ngg1, nht1, nts1, pac1, paf1, pcf11,
pci2, pfs2, pla1, pmh1, png3, pob3, pof4, ppn1, prf1, prw1, pst1, pst2, pst3, pta1, ptr8, rad15, rba50, reb1, rep2, rhp6, rnf10, rox3, rpa34, rpb4, rpc17,
rpc31, rpc34, rpc53, rrn10, rrn11, rrn3, rrn5, rrn6, rrn7, rrp41, rsc1, rsc4, rsc58, rsc7, rsc9, rtt106, rxt2, rxt3, sdc1, sds3, seb1, sen1, set1, set2, sfc1,
sfc2, sfc3, sfc4, sfc6, sfc7, sfc9, sfh1, sgf11, sgf29, sgf73, shf1, shg1, snf21, snf22, snf30, snf5, snf59, sol1, spf1, SPOM_SPAC1B3.02C, spp27, spt16, spt2, spt20, spt3,
spt4, spt5, spt6, spt7, spt8, srb4, srb6, ssr1, ssr2, ssr3, ssr4, ssu72, sua7, sus1, swc2, swc3, swc4, swc5, swd1, swd2, swd22, swd3, swr1, taf1, taf10,
taf11, taf12, taf13, taf2, taf3, taf4, taf5, taf51, taf6, taf7, taf8, taf9, tbp1, tfa1, tfa2, tfb2, tfb4, tfb5, tfb6, tfg1, tfg2, tfg3, toa1, toa2, tpr1,
tra1, ubp8, vps71, yaf9, ysh1, yth1

Identifier: GO:0006351
Synonyms: DNA-dependent transcription; transcription, DNA-dependent; transcription, DNA-templated
Parent terms: is a RNA biosynthetic process; part of gene expression
Child terms with annotated genes: DNA-templated transcription initiation (180); DNA-templated transcription termination (45); DNA-templated transcription elongation (56); transcription by RNA polymerase I (30); transcription by RNA polymerase II (194); transcription by RNA polymerase III (29); mitochondrial transcription (3); mRNA transcription (1); snRNA transcription (1); rRNA transcription (21); tRNA transcription (5)
